Disease: familial hemophagocytic lymphohistiocytosis 2
Species: Danio rerio
Database: Alliance of Genome Resources disease annotations
Description: A hemophagocytic lymphohistiocytosis that has material basis in an autosomal recessive mutation of the PRF1 gene on chromosome 10q22.1.
Identifier: DOID:0110922
Synonyms: FHL2; HLH2; HPLH2
Parent terms: is a autosomal recessive disease; is a Familial Hemophagocytic Lymphohistiocytoses
Evidence codes: IEA electronic annotation

Associated genes (7):
- prf1.1 (perforin 1.1): implicated via orthology, IEA based on PRF1 (Hsa), Prf1 (Mmu)
- prf1.2 (perforin 1.2): implicated via orthology, IEA based on PRF1 (Hsa), Prf1 (Mmu)
- prf1.3 (perforin 1.3): implicated via orthology, IEA based on PRF1 (Hsa), Prf1 (Mmu)
- prf1.5 (perforin 1.5): implicated via orthology, IEA based on PRF1 (Hsa), Prf1 (Mmu)
- prf1.6 (perforin 1.6): implicated via orthology, IEA based on PRF1 (Hsa), Prf1 (Mmu)
- prf1.7 (perforin 1.7): implicated via orthology, IEA based on PRF1 (Hsa), Prf1 (Mmu)
- prf1.9 (perforin 1.9): implicated via orthology, IEA based on PRF1 (Hsa), Prf1 (Mmu)
